embryonic/larval lateral glial cell
Drosophila melanogaster, Alliance of Genome Resources curated wild-type expression

Any glial cell of the embryo or larva that derives from the neurogenic region of the ectoderm. Their identity is established by the expression of the gene glial cells missing (gcm), which results in expression of reversed polarity (repo), often used as a marker for lateral glia (Jacobs, 2000). This includes perineurial and subperineurial glia of the central and peripheral nervous systems, cell body (cortex) glia, wrapping glia and some of the neuropil associated glia (Beckervordersandforth et al., 2008). There are around 25 of these per abdominal hemisegment in a stage 16 embryo (Beckervordersandforth et al., 2008).

Identifier: FBbt:00047861
Parent terms: is a larval glial cell
Child terms with annotated genes: larval channel glial cell (25); embryonic/larval cell body glial cell (30); intersegmental nerve root glial cell (25); segmental nerve root glial cell (7); larval exit glial cell (1); peripheral glial cell 4 of SNc (1); lamina anlage glial cell (5); embryonic/larval CNS subperineurial glial cell (39); embryonic/larval astrocyte-like glial cell (2); embryonic/larval PNS subperineurial glial cell (4); embryonic/larval CNS perineurial glial cell (13); embryonic/larval PNS perineurial glial cell (4); embryonic/larval epithelial glial cell (3); developing marginal glial cell (3); embryonic/larval eye disc marginal glial cell (2); embryonic/larval wrapping glial cell (14)

Genes expressed here (3):
- LanB2 (Laminin B2): (embryonic stage 15, RNA in situ) PMID:1425586; (embryonic stage 17, RNA in situ) PMID:1425586; 3 more
- LanA (Laminin A): (embryonic stage 16, RNA in situ) PMID:1425586; (embryonic stage 17, RNA in situ) PMID:1425586; 3 more
- LanB1 (LanB1): (embryonic stage 14, RNA in situ) PMID:1425586; (embryonic stage 13, RNA in situ) PMID:1425586; 3 more

Further genes annotated to more specific terms (96):
Akap200 Ald1 alphaSnap apt axo bdl bero bnb Bsg cas CG11902 CG2310 CG3168 CG5080 CG6225 Con Cont ct daw Dg Dll dlp Dr Eaat1 eEF1alpha1
eg egr en fabp ftz fz3 Gabat gb gce gcm gcm2 Gli Gp150 H15 hkb how htl Ilp2 Jhbp1 Lac lama lig loco Manf Mdr65
MFS3 mir-8 mirr moody myo Nagk naz Ncc69 nebu Nep4 NimC4 Nrg nrv1 nrv2 Nrx-IV Ntan1 pain path pnt Prosap ptc Pura PyK rau repo
Roc2 salm schlank sdk Ser sli SPARC spin stai stj sty svp tou Tret1-1 trx wech wg wrapper zfh1 zfh2 zyd
